Organism: Danio rerio
Source: ZFIN single-gene phenotypes, by affected structure or process
Aspect: zebrafish anatomy

Genes whose perturbation gives this phenotype (14):
- tal1 (T-cell acute lymphocytic leukemia 1): (morphology) AB + MO4-tal1 ZDB-PUB-080826-40
- f11r.1 (F11 receptor, tandem duplicate 1): (cell shape) hzm7Et; y1Tg + MO1-f11r.1 ZDB-PUB-140815-5
- rigi (RNA sensor RIG-I): (decreased distribution) rigi<zju303/zju303> (AB) ZDB-PUB-220520-14; (decreased distribution) AB + MO2-rigi ZDB-PUB-220520-14
- scube1 (signal peptide, CUB domain, EGF-like 1): (decreased distribution) WT + MO3-scube1 ZDB-PUB-151225-9
- chrd (chordin): (morphology) chrd<tm84/tm84> ZDB-PUB-080826-40
- gfi1aa (growth factor independent 1A transcription repressor a): (erythroid lineage cell absent) gfi1aa<qmc551Gt/qmc551Gt> ZDB-PUB-160721-5; (increased distribution) gfi1aa<qmc551Gt/qmc551Gt> ZDB-PUB-181013-3
- hoxd4a (homeobox D4a): (decreased amount) WT + MO1-hoxd4a ZDB-PUB-200422-148
- stag1a (STAG1 cohesin complex component a): (increased distribution) stag1a<nz204/nz204> (WIK) ZDB-PUB-201229-41; (spatial pattern) stag1a<nz204/nz204> (WIK) ZDB-PUB-201229-41; (lateral side spatial pattern) stag1a<nz204/nz204> (WIK) ZDB-PUB-201229-41; 2 more
- stag2b (STAG2 cohesin complex component b): (decreased amount) stag2b<nz207/nz207> (WIK) ZDB-PUB-201229-41; (anterior region decreased amount) stag2b<nz207/nz207> (WIK) ZDB-PUB-201229-41
- adtrp1 (androgen dependent TFPI regulating protein 1): (hematopoietic cell decreased amount) WT + MO1-adtrp1 ZDB-PUB-170908-11
- etsrp (ETS1-related protein): (morphology) AB + MO2-etsrp ZDB-PUB-080826-40
- jam2a (junctional adhesion molecule 2a): (cell shape) hzm7Et; y1Tg + MO2-jam2a ZDB-PUB-140815-5
- isl2a (ISL LIM homeobox 2a): (angioblastic mesenchymal cell spatial pattern) TL + MO4-isl2a + MO5-isl2a ZDB-PUB-170809-12; (angioblastic mesenchymal cell spatial pattern) isl2a<ca21/ca21> ZDB-PUB-170809-12
- npas4l (neuronal PAS domain protein 4 like): (morphology) npas4l<s5/s5> ZDB-PUB-080826-40; (decreased amount) npas4l<bns59/bns59> ZDB-PUB-160716-21

Phenotype: posterior lateral mesoderm
Identifier: ZFA:0005040
Synonyms: PLM
Parent terms: is a mesoderm; part of lateral mesoderm
